# podocyte apoptotic process

Organism: Mus musculus
Source: Gene Ontology annotations
Aspect: biological process
Evidence codes: IEA electronic annotation; IMP mutant phenotype; ISO sequence orthology

Any apoptotic process in a glomerular visceral epithelial cell.

Genes annotated directly (2):
- Abl1 (Abl proto-oncogene 1, non-receptor tyrosine kinase): involved in, ISO; IEA
- Ednra (endothelin receptor type A): involved in, IMP PMID:27899487

Identifier: GO:1903210
Synonyms: glomerular podocyte apoptotic process; glomerular visceral epithelial cell apoptotic process
Parent terms: is a epithelial cell apoptotic process
